Transcription factor: MLX (MAX dimerization protein MLX)
Species: Homo sapiens
Database: ChEA3 tissue library, ovary
Content: genes co-expressed with the factor in samples of this tissue

Co-expressed genes (300):
HNRNPA1P27, RP11-311P8.2, KRT8P13, TLE1P1, RP11-3L10.3, AC073465.1, KRT18P43, RPS3AP43, FAM86KP, RP11-109N23.1, ARL2BPP2, POPDC3, RP11-466J24.1, MRPL20P1, CARTPT, SDAD1P2, VSTM5, H2AZP3, RP11-177B4.1, RP11-393K19.1, RP4-725G10.3, RP6-204F4.2, RP11-471G13.2, GSTM5P1, FCF1P9,
RPL23AP51, RP5-1024G6.9, PADI6, CTD-2230M5.3, MRPS36P1, TYRL, RP11-742D12.1, SLC22A6, RP5-947P14.2, RP11-342F21.1, DGAT2L7P, MTND2P6, RP11-467L19.8, MTND1P36, PRB3, CASS4, RP11-347J14.4, FAM30B, NDUFB9P1, CICP5, GOLGA6L3P, AC017078.1, RP11-19G24.1, RP11-844G16.1, KRT18P4,
RAX, USP12PX, IPO7P2, RP11-546M4.1, POLR2C, TRAV23DV6, ST13P19, RP11-577N1.2, ACTL9, TBC1D3P3, KCNMB3P1, PALB2, OR52Z1, RP11-84A14.6, NPIPA7, CARM1, NSG2, TACR2, FAM8A2P, RPSAP74, RPF2P1, RP11-16F15.4, AC008155.2, RPSAP16, AMHR2,
RP5-1021I20.4, GSTM2, CTC-563A5.4, AC004987.10, RP11-289I10.2, OR8B2, RP11-767N6.2, MTND4P15, RP11-81M19.1, UBQLN3, HMGN1P30, TPT1P8, TESC, ACTN3, RP11-95J11.1, RIMKLBP1, ZPR1P1, PGK1P2, RP11-477J21.2, HMGB3P10, ASB16, TROAP, AC016716.1, HMGB1P7, GMFBP1,
TRAV13-1, RP11-44N12.4, EIF1P3, HTR3E, ZNF603P, PA2G4P3, L3MBTL3, ANKRD54, MRPL27, NME1, RP11-641C17.4, RBM24, ADAMTSL5, IL5, RP11-79L9.2, RP11-204M4.1, TNFRSF13B, GINS3, DCPS, UNC79, ELMO2P1, PSMA4, OR10AD1, TLE6, AC083873.4,
LHX6, SPC25, NUBP1, BNIP3P36, PSMD9, RP11-320N7.1, ELP5, NDUFAB1P1, AE000658.25, RP11-62C3.10, H2BW2, DUSP16, KRT24, IGKV2-10, CA3, OR5T1, MYL2, KRT18P63, OR4C50P, UBE2T, RP11-302I18.1, ST20-MTHFS, LMOD2, GNRHR2P1, AFG2B,
TIMM10, LSM12, PACC1, RPL7P23, PSMC3, POLR2G, GINS2, ATP5MC1, COA3, UTP4, PHB1, CCT7, PSMB3, SKIC8, SEC13, SFXN1, SNU13, RBFA, BNIP1, EXOSC3, CIDECP1, TUBG1, TRIM50, RPL27, PSMB6,
CCDC51, RPL26L1, ETFA, PRMT5, RCC2P6, RPSAP76, NHP2, NPM1P29, KCNE5, RP11-278J20.2, RP11-211G3.2, PSMB7, NHEJ1, TRAPPC2L, AC005480.1, LMAN2L, AK3P2, PSMB1, FARSB, ATG4A, RP11-805L22.2, PSRC1, NOP2, PSMD7, DNAJC8,
WRAP53, AC005176.2, TTN, JAGN1, DBI, WDR37, ATP5MC2, NIP7, ODAD1, INGX, MRPS28, MRPS24, CIAPIN1, MTMR11, LRRC28, MED27, METTL27, SMTNL1, SNRNP25, NOLC1, VEZF1P1, MRPS7, RP11-12N13.1, SEC24A, C11orf98,
NME2, ASH2L, USP10, TTC4, THUMPD2, ERAL1, FUCA2, SNRPC, BANF1, POLDIP2, ABITRAM, HPRT1, ITPA, PA2G4, SHC1P2, TRIAP1, RNASEH1, TIMM8A, PSME3, TAF9, MRTO4, HARBI1, MTHFS, MRPL22, POLR3GL,
NCR1, CSRP3, CSTF2, AARSD1, MRPS18B, TRAPPC1, MYL11, METTL1, SEPTIN4, EMC3, TUFM, SLC25A5, RPS10P5, AIMP2, PLP2, BOLA3, OVCA2, TIMM17B, PSMB5, POLE4, COX4I1, PNP, ELMOD1, NDUFAB1, OXA1L,
COX7A2, RAN, NOP10, CMC1, SRP19, YWHAE, EIF2S1, LGALS9B, ALKBH1, GORASP1, SUPT4H1, HMBS, CNTNAP3P5, OR7E85P, CICP23, PEMT, CHCHD4, TPD52L3, WDR46, AC062016.3, MTX1, COPS3, MCRS1, CWC25, TOMM5
